negative regulation of anaphase-promoting complex-dependent catabolic process
Candidozyma auris, Gene Ontology annotations

Any process that stops, prevents or reduces the frequency, rate or extent of anaphase-promoting complex-dependent catabolic process.

Identifier: GO:1905785
Parent terms: is a negative regulation of proteasomal ubiquitin-dependent protein catabolic process; is a regulation of anaphase-promoting complex-dependent catabolic process
Regulates: negatively regulates anaphase-promoting complex-dependent catabolic process
Aspect: biological process
Evidence codes: IEA electronic annotation

Genes annotated directly (1):
- B9J08_002497: acts upstream of or within, IEA
